Set: PMC5798144 F4
Species: Homo sapiens
Database: Enrichr library PFOCR Pathways 2023
Study: PMC5798144
Set type: genes read from a pathway figure of a published paper
Resource: https://pfocr.wikipathways.org/

Genes (14):
- BAMBI (BMP and activin membrane bound inhibitor)
- BMPR2 (bone morphogenetic protein receptor type 2)
- E2F4 (E2F transcription factor 4)
- FRK (fyn related Src family tyrosine kinase)
- FST (follistatin)
- IFNG (interferon gamma)
- LTBP1 (latent transforming growth factor beta binding protein 1)
- NODAL (nodal growth differentiation factor)
- PITX2 (paired like homeodomain 2)
- SMAD2 (SMAD family member 2)
- SMAD3 (SMAD family member 3)
- SMAD4 (SMAD family member 4)
- SP1 (Sp1 transcription factor)
- TGFBR1 (transforming growth factor beta receptor 1)
